# Mondini Dysplasia

Organism: Homo sapiens
Source: Enrichr library Rare Diseases AutoRIF ARCHS4 Predictions
Set type: genes associated with a disease
Resource: https://amp.pharm.mssm.edu/geneshot/

Genes (200):
CDK18 GABBR1 LYPD3 CCK DYNLL2 RAB6B MEGF8 RPH3A SPTBN4 IGSF8 CAMK2A PACSIN1 CA11 TEF SREBF2 SYN1 B3GAT1 SBF1 PLEKHB1 KCNJ4 LYNX1 RANGAP1 ADGRB2 MGAT5B NCDN
NDRG2 MTSS2 CEP170B GIT1 PKD1 GRIN1 KCNH3 THRA PDZD4 FAM168A CABP1 TMEM63B ARF3 ZC3H7B HPCA CHN1 PPFIA3 AGAP3 NECTIN1 PLXNB3 DLG4 NPTXR YWHAG FBXL19 ARHGEF4
CHD5 PHYHIP CASKIN1 ASPNAT FAM131B VSNL1 FBXO2 NGEF RIMS3 ABCA2 DNM1 RAP1GAP MAPK8IP1 SLC8A2 SCAF1 MAP3K10 CHRM1 LMTK3 KCNQ2 SNPH ARNT2 CTIF TNPO2 AK5 KLC2
HPCAL4 BRSK1 SEPTIN8 SLC25A23 SNCB KCTD2 KCNIP3 KIF1A B4GALNT4 GNAO1 ATP13A2 PLEKHG5 CPLX2 AGAP1 NACC2 TPPP MAPK4 SNAP25 FAM168B MAP1A MPRIP ADORA1 TUBB4A SLC6A17 SORT1
FBXL16 APLP1 BCL2L2 NRXN2 APP ATP2B2 SLC17A7 ZNF358 RP5-1187M17.10 ATP1A3 LAD1 SYN2 GPR37 SEPTIN4 PRKCZ LGI3 CADM4 TMEM151B STX1B MAPRE3 KIF5A JPH3 ATN1 ALOXE3 OLFM2
PITPNM3 PLEKHM2 HR COBL ACAP3 PPP2R2C GDI1 PNMA8B NRGN MINK1 SLC22A17 GIPC1 CPLX1 CLIP3 PRKAR1B ADAM11 NDRG4 EPB41L1 MAP4 CIT CERS3 ARHGAP21 ARHGEF25 LRP3 DNAJB2
SCAMP5 KCNJ9 PSD CDC42BPB PAQR6 SYNGR1 CLSTN3 KIF3C UNC5A SCRIB PIP5K1C RAPGEF4 SPTBN2 SLC12A5 MTURN SYP NLGN2 PCDHGC3 CEND1 MAPK8IP2 NCS1 ARHGAP35 PALM SLC1A2 RNF187
SPTAN1 CALM3 PRRC2B PCDHGC5 FAIM2 ADGRL1 FAT2 TRIM29 TMEM235 GPRC5B MBP FAM163B TOM1L2 GABRD DAB2IP DIRAS1 ATP1A2 FMNL2 CELSR2 HCN2 CADM3 DAAM2 DCTN1 CERS1 KCNS1
